microRNA set: PSMD8
Species: Homo sapiens
Database: miEAA, NPInter mature

microRNAs (15):
- hsa-miR-149-3p
- hsa-miR-152-3p
- hsa-miR-1825
- hsa-miR-186-3p
- hsa-miR-199a-5p
- hsa-miR-199b-5p
- hsa-miR-212-5p
- hsa-miR-302a-3p
- hsa-miR-302b-3p
- hsa-miR-302d-3p
- hsa-miR-3130-3p
- hsa-miR-425-5p
- hsa-miR-520e-3p
- hsa-miR-520f-3p
- hsa-miR-615-3p
